Gene list: TG(20:3(5Z,8Z,11Z)/20:2n6/20:5(5Z,8Z,11Z,14Z,17Z))
Species: Homo sapiens
Database: Harmonizome dataset HMDB Metabolites of Enzymes
Link: http://www.hmdb.ca/metabolites/HMDB51189
Set type: metabolite
Association: protein-metabolite associations by manual literature curation
Measurement: association by literature curation

Genes (34):
APOA1, APOA4, APOA5, APOB, APOC3, APOE, CD36, CEL, CES1, CETP, CPT1A, CPT1B, CPT2, DGAT1, DGAT2, LIPA, LIPC, LIPE, LIPF, LIPG, LPL, MGLL, MOGAT1, MOGAT2, MOGAT3,
MTTP, P4HB, PLB1, PNLIP, PNLIPRP1, PNLIPRP2, PNPLA3, PNPLA4, SLC27A1
